# meiotic centromeric cohesion protection in anaphase I

Organism: Candida dubliniensis CD36
Source: Gene Ontology annotations
Aspect: biological process
Evidence codes: IEA electronic annotation

The process in which the association between sister chromatids of a replicated chromosome centromeric region is maintained during homologous chromosome segregation at meiotic anaphase I after cohesin is cleaved by separase along the arm regions.

Genes annotated directly: acts upstream of or within, IEA (4):
CDC5 BUB1 TPD3 PPH21

Identifier: GO:1990813
Synonyms: anaphase cohesion protection; protection of centromeric cohesion during meiotic anaphase I
Parent terms: is a maintenance of meiotic sister chromatid cohesion, centromeric; is a meiotic cell cycle process; part of homologous chromosome segregation
